Organism: Homo sapiens
Source: Harmonizome dataset GeneSigDB Published Gene Signatures
Set type: PubMedID
Association: gene-PubMedID associations by PubMedID of publication reporting gene signature
Measurement: association by data aggregation

Genes (46):
RGS13 ZNF608 SLC1A1 MEF2B TMED8 SEL1L3 CCNG2 SERPINA9 EEIG1 RAPGEF5 PTK2 GCSAM IRAG2 TOX SCAF4 STK17A SYVN1 PCDHGC3 BCL6 OSBPL3 MYBL1 MTHFD2 VPREB3 MME OGG1
DIMT1 PIK3CG BCL7A MAST2 INTS6 MAP4K2 PHGDH KLHL6 MYL11 PAG1 SORL1 STAP1 NEIL1 DNAJC10 MFHAS1 MAPK10 HMCES CUX1 SPRED2 SNX8 DTX1

Gene list: 16081686-SuppTable1
Study: PMID:16081686
Link: http://genesigdb.org/genesigdb/signaturedetail.jsp?signatureId=16081686-SuppTable1
